Compound: rosmarinic acid
Species: Homo sapiens
Database: DSigDB
Evidence: PubChem bioassay activity

Targets (14):
- BAZ2B (bromodomain adjacent to zinc finger domain 2B): Potency 3.5481 uM
- BLM (BLM RecQ like helicase): Potency 22.3872 uM
- EIF4H (eukaryotic translation initiation factor 4H)
- GAPDH (glyceraldehyde-3-phosphate dehydrogenase)
- GNAI1 (G protein subunit alpha i1)
- MAPT (microtubule associated protein tau): Potency 12.5893 uM
- MCL1 (MCL1 apoptosis regulator, BCL2 family member): IC50 2.02572 uM
- PABPC1 (poly(A) binding protein cytoplasmic 1)
- POLB (DNA polymerase beta): Potency 0.2239 uM
- RGS12 (regulator of G protein signaling 12)
- SAE1 (SUMO1 activating enzyme subunit 1)
- THRB (thyroid hormone receptor beta): Potency 25.1189 uM
- UBA2 (ubiquitin like modifier activating enzyme 2)
- UBE2I (ubiquitin conjugating enzyme E2 I)
